Organism: Mus musculus
Source: miEAA, MNDR mature

microRNAs (2):
- mmu-miR-146a-5p
- mmu-miR-155-5p

microRNA set: lymphoma
